Relations of Homo sapiens VEZT in curated interaction databases, through Pathway Commons

VEZT interacts with ACTB (BioGRID) [PMID 34079125]; ACTR1A (BioGRID) [PMID 34079125]; ALK (IntAct/BioGRID) [PMID 35384245]; ANKRD46 (BioGRID) [PMID 35271311]; ANKS6 (BioGRID) [PMID 32296183]; ANPEP (BioGRID) [PMID 34709727]; AQP6 (BioGRID) [PMID 32296183]; ARF6 (BioGRID) [PMID 34079125]; ATP2A1 (BioGRID) [PMID 34079125]; B3GAT1 (BioGRID) [PMID 34079125]; BCAP31 (BioGRID) [PMID 34079125]; BSG (BioGRID) [PMID 34709727]; BTN3A1 (BioGRID) [PMID 33961781]; C11orf87 (BioGRID) [PMID 33961781]; C3AR1 (IntAct/BioGRID) [PMID 28514442, 33961781]; C5 (BioGRID) [PMID 32296183]; CA9 (BioGRID) [PMID 28692057]; CANX (IntAct/BioGRID) [PMID 29568061]; CCDC6 (BioGRID) [PMID 35384245]; CCL3 (BioGRID) [PMID 33961781]; CDC42 (BioGRID) [PMID 31871319]; CDH1 (BioGRID/HPRD) [PMID 11080149]; CFTR (IntAct) [PMID 36012204]; CHRM4 (IntAct/BioGRID) [PMID 28514442, 33961781]; CKAP4 (BioGRID) [PMID 34079125].
VEZT interacts with CLEC4D (BioGRID) [PMID 34709727]; CLEC4E (BioGRID) [PMID 34709727]; CMTM3 (BioGRID) [PMID 32296183]; CMTM5 (BioGRID) [PMID 33961781]; CREB3L1 (BioGRID) [PMID 32296183]; CTDNEP1 (IntAct/BioGRID) [PMID 27880917]; CTNNA1 (BioGRID/HPRD) [PMID 11080149]; CTNNB1 (BioGRID/HPRD) [PMID 11080149]; CXADR (BioGRID) [PMID 34079125]; CXCR4 (BioGRID) [PMID 33961781]; CYP2C9 (BioGRID) [PMID 34079125]; DERL1 (BioGRID) [PMID 34079125]; DHFR2 (BioGRID) [PMID 34079125]; DISC1 (IntAct) [PMID 31413325]; DLK2 (IntAct/BioGRID) [PMID 28514442, 33961781]; DNAJC1 (BioGRID) [PMID 33957083]; DNAJC16 (BioGRID) [PMID 33957083]; DNAJC25 (BioGRID) [PMID 33957083]; DPP4 (BioGRID) [PMID 34709727]; ELAVL1 (BioGRID) [PMID 19322201]; ELOVL5 (BioGRID) [PMID 34079125]; EMD (BioGRID) [PMID 34079125]; EPHA8 (IntAct/BioGRID) [PMID 35384245]; ERGIC1 (BioGRID) [PMID 34079125]; ERGIC2 (BioGRID) [PMID 34079125].
VEZT interacts with EVC2 (IntAct/BioGRID) [PMID 26638075]; FAS (BioGRID) [PMID 34917906]; FGFR1 (IntAct/BioGRID) [PMID 35384245]; FGFR3 (IntAct/BioGRID) [PMID 35384245]; FKBP8 (BioGRID) [PMID 32877691]; FLT4 (IntAct/BioGRID) [PMID 35384245]; FZD10 (IntAct/BioGRID) [PMID 28514442, 33961781]; GJA1 (BioGRID) [PMID 34079125]; GJD3 (BioGRID) [PMID 34079125]; GORAB (BioGRID) [PMID 32296183]; GPR17 (BioGRID) [PMID 33961781]; GPR21 (IntAct/BioGRID) [PMID 28514442, 33961781]; GPRC5D (BioGRID) [PMID 33961781]; HNF4A (BIND) [PMID 14988562]; HNRNPL (BioGRID) [PMID 28611215]; HSCB (IntAct/BioGRID) [PMID 28380382]; HSD17B11 (BioGRID) [PMID 32296183, 34079125]; HSD3B7 (BioGRID) [PMID 34079125]; IFITM3 (BioGRID) [PMID 34709727]; IGF1R (IntAct/BioGRID) [PMID 35384245]; INSR (IntAct/BioGRID) [PMID 35384245]; IPPK (IntAct/BioGRID) [PMID 28514442]; KLRC1 (BioGRID) [PMID 33961781]; KRAS (IntAct/BioGRID) [PMID 30194290, 34079125]; LAMP1 (IntAct/BioGRID) [PMID 29568061, 34079125].
VEZT interacts with LAMP2 (BioGRID) [PMID 34079125]; LAMP3 (BioGRID) [PMID 34079125]; LMAN1 (BioGRID) [PMID 34079125]; LMBR1L (BioGRID) [PMID 31073040]; LNPK (BioGRID) [PMID 34079125]; LRFN2 (BioGRID) [PMID 33961781]; LRRC4C (BioGRID) [PMID 32296183]; LRRC59 (BioGRID) [PMID 34079125]; MAPRE1 (BioGRID) [PMID 35271311]; MARCKS (BioGRID) [PMID 34079125]; MTIF3 (BioGRID) [PMID 32296183]; MYO7A (BioGRID/HPRD) [PMID 11080149]; NRAS (IntAct/BioGRID) [PMID 30194290]; NTRK3 (IntAct/BioGRID) [PMID 35384245]; NUP155 (BioGRID) [PMID 34079125]; ODAD1 (BioGRID) [PMID 33961781]; OR6T1 (BioGRID) [PMID 33961781]; OTULINL (BioGRID) [PMID 31056421]; PANX1 (BioGRID) [PMID 34079125]; PCDHGB2 (BioGRID) [PMID 33961781]; PCM1 (BioGRID) [PMID 35384245]; PGRMC2 (BioGRID) [PMID 32296183]; PLEKHO2 (IntAct/BioGRID) [PMID 26186194, 28514442, 33961781]; PLGRKT (IntAct) [PMID 29568061]; PTPN1 (BioGRID) [PMID 32877691].
VEZT interacts with PTRH2 (BioGRID) [PMID 29568061]; PXMP2 (BioGRID) [PMID 34079125]; RAB11A (BioGRID) [PMID 34079125]; RAB2A (BioGRID) [PMID 34079125]; RAB35 (BioGRID) [PMID 34079125]; RAB3B (BioGRID) [PMID 34079125]; RAB4A (BioGRID) [PMID 34079125]; RAB5A (BioGRID) [PMID 34079125]; RAB5C (BioGRID) [PMID 34079125]; RAB7A (BioGRID) [PMID 34432599]; RAB9A (BioGRID) [PMID 34079125]; RAC2 (BioGRID) [PMID 31871319]; RAC3 (BioGRID) [PMID 31871319]; REEP5 (BioGRID) [PMID 34079125]; RET (IntAct/BioGRID) [PMID 35384245]; RHOA (BioGRID) [PMID 31871319]; RHOT2 (BioGRID) [PMID 32877691]; RMDN2 (BioGRID) [PMID 32296183]; RMDN3 (BioGRID) [PMID 32877691]; RPN1 (BioGRID) [PMID 34079125]; RPN2 (BioGRID) [PMID 34079125]; S100A11 (BioGRID) [PMID 33961781]; SACM1L (BioGRID) [PMID 32296183]; SEC61B (BioGRID) [PMID 32788342, 34079125]; SEC62 (BioGRID) [PMID 34079125].
VEZT interacts with SEC63 (BioGRID) [PMID 33957083]; SIGMAR1 (BioGRID) [PMID 33961781]; SLC25A46 (BioGRID) [PMID 32877691]; SSR1 (BioGRID) [PMID 34079125]; ST7 (BioGRID) [PMID 29395067]; STIM1 (BioGRID) [PMID 34079125]; STX4 (BioGRID) [PMID 34079125]; STX6 (BioGRID) [PMID 34079125]; STX7 (BioGRID) [PMID 34079125]; SYNE3 (BioGRID) [PMID 34079125]; SYVN1 (BioGRID) [PMID 31056421]; TCTN2 (IntAct/BioGRID) [PMID 26638075]; TCTN3 (IntAct/BioGRID) [PMID 26638075]; TFRC (BioGRID) [PMID 34709727]; TGOLN2 (IntAct/BioGRID) [PMID 29568061]; TLCD4 (BioGRID) [PMID 32296183]; TMED6 (IntAct/BioGRID) [PMID 28514442, 33961781]; TMEM17 (IntAct/BioGRID) [PMID 26638075]; TMEM201 (BioGRID) [PMID 32296183]; TMEM216 (IntAct/BioGRID) [PMID 26638075]; TMPO (BioGRID) [PMID 34079125]; TMPRSS11B (BioGRID) [PMID 34709727]; TMPRSS2 (BioGRID) [PMID 34709727]; TMPRSS4 (BioGRID) [PMID 34709727]; TMT1A (BioGRID) [PMID 34079125].
VEZT interacts with TPTE (IntAct/BioGRID) [PMID 27880917]; TRIM66 (BioGRID) [PMID 31753913]; TRIM67 (BioGRID) [PMID 36215168]; TSNARE1 (BioGRID) [PMID 32296183]; TSPAN10 (BioGRID) [PMID 33961781]; VIPR2 (IntAct/BioGRID) [PMID 28514442, 33961781].